Kinase: CDC7 (cell division cycle 7)
Species: Homo sapiens
Database: KEA3, mentha library
Content: binding partners from mentha

Interacting proteins (55):
CILK1, ZBTB26, TMBIM6, LZTS1, ZBTB10, CDK9, MCMBP, KMT2E, FXR1, MAPK6, ORC1, CDC7, GOLGA2, MCM2, TSNAXIP1, IKZF1, MCM3, PAF1, RAD18, CHAF1A, GMEB2, MCM6, DBF4B, STAM2, GPT,
MCM10, CDK4, MTUS2, IKZF3, TOB1, APP, MCM7, MCM5, TRIM27, ZBTB8B, CLSPN, ORC5, CPAP, HMBOX1, BANP, GRHPR, CDK2, TSPY10, ORC6, MCM4, CDKN2A, IKZF4, IFT122, GOLGA6A, CDKN1A,
SERTAD2, TRIM37, RIPK4, CALCOCO2, DBF4
